Lepus callotis: curated Gene Ontology annotations
Source: UniProt-GOA
Evidence codes: ISS sequence or structural similarity

mitochondrial inner membrane (cellular component, GO:0005743)
- MT-CYB (Cytochrome b): located in, ISS
